Terfenadine H1-Antihistamine Action
Homo sapiens, PathWhiz, Enrichment Map gene sets

Identifier: PW061157

Genes (8):
- GNAQ (G protein subunit alpha q)
- GNB1 (G protein subunit beta 1)
- GNG2 (G protein subunit gamma 2)
- HRH1 (histamine receptor H1)
- ITPR1 (inositol 1,4,5-trisphosphate receptor type 1)
- NFKB1 (nuclear factor kappa B subunit 1)
- PLCB1 (phospholipase C beta 1)
- PRKCB (protein kinase C beta)
